GO term: origin recognition complex
Species: Caenorhabditis elegans
Database: Gene Ontology annotations
Description: A multisubunit complex that is located at the replication origins of a chromosome.
Identifier: GO:0000808
Synonyms: ORC; origin of replication recognition complex
Parent terms: is a protein-containing complex; part of chromosome
Child terms with annotated genes: nuclear origin of replication recognition complex (5)
Aspect: cellular component
Evidence codes: IEA electronic annotation

Genes annotated directly (3):
- orc-2 (Origin recognition complex subunit 2): part of, IEA
- orc-4 (ORC (Origin Recognition Complex) subunit): part of, IEA
- orc-5 (Origin recognition complex subunit 5 C-terminal domain-containing protein): part of, IEA

Further genes annotated to more specific terms (2):
- orc-1 (Origin recognition complex subunit 1)
- lron-7 (LRRCT domain-containing protein)
